Organism: Danio rerio
Source: Gene Ontology annotations
Aspect: biological process
Evidence codes: IBA biological aspect of ancestor; IEA electronic annotation

Genes annotated directly (2):
- gpatch3 (G-patch domain containing 3): involved in, IEA
- nlrx1 (NLR family member X1): involved in, IBA

GO term: negative regulation of RIG-I signaling pathway
Any process that stops, prevents, or reduces the frequency, rate or extent of the RIG-I signaling pathway.
Identifier: GO:0039536
Synonyms: negative regulation of DDX58 signaling pathway; negative regulation of retinoic acid inducible gene I signaling pathway; negative regulation of RIG-I signalling pathway
Parent terms: is a negative regulation of cytoplasmic pattern recognition receptor signaling pathway; is a regulation of RIG-I signaling pathway
Regulates: negatively regulates RIG-I signaling pathway
